RNA polymerase II general transcription initiation factor binding
Nakaseomyces glabratus CBS 138, Gene Ontology annotations

Binding to a basal RNA polymerase II transcription factor, any of the factors involved in formation of the preinitiation complex (PIC) by RNA polymerase II and defined as a basal or general transcription factor.

Identifier: GO:0001091
Synonyms: RNA polymerase II basal transcription factor binding
Parent terms: is a RNA polymerase II complex binding; is a general transcription initiation factor binding
Aspect: molecular function
Evidence codes: IEA electronic annotation

Genes annotated directly (1):
- CAGL0G00418g: enables, IEA
